D130051D11Rik
Mus musculus, miEAA, NPInter mature

microRNAs (4):
- mmu-miR-92a-2-5p
- mmu-miR-320-3p
- mmu-miR-491-5p
- mmu-miR-21a-3p
